Organism: Escherichia coli K-12
Source: Gene Ontology annotations
Aspect: biological process
Evidence codes: IEA electronic annotation

Genes annotated directly (1):
- cmk (cytidylate kinase): involved in, IEA

Further genes annotated to more specific terms (27):
tmk, dcd, thyA, yghT, udp, yjjG, pyrC, pyrE, dut, yfbR, tdk, udk, pyrL, ndk, mazG, umpG, pyrD, pyrB, yghR, pyrG, carB, umpH, pyrH, upp, carA,
pyrF, pyrI

GO term: pyrimidine nucleotide metabolic process
The chemical reactions and pathways involving a pyrimidine nucleotide, a compound consisting of nucleoside (a pyrimidine base linked to a deoxyribose or ribose sugar) esterified with a phosphate group at either the 3' or 5'-hydroxyl group of the sugar.
Identifier: GO:0006220
Synonyms: pyrimidine nucleotide metabolism
Parent terms: is a nucleotide metabolic process; is a pyrimidine-containing compound metabolic process
Child terms with annotated genes: pyrimidine nucleotide biosynthetic process (23); pyrimidine nucleotide catabolic process (6); pyrimidine ribonucleotide metabolic process (17); pyrimidine deoxyribonucleotide metabolic process (9)
